Gene list: SU.86.86
Species: Homo sapiens
Database: Enrichr library DepMap CRISPR GeneDependency CellLines 2023
Set type: genes whose CRISPR knockout reduces the fitness of a cancer cell line
Resource: https://depmap.org/

Genes (309):
ACOX1, ACP7, ACTMAP, ADAT3, ADRM1, ADSS2, AGAP9, AHCYL1, AIFM1, AKT2, ALDOC, ALG10B, ALX3, AMY2A, AQP7, ARF1, ARHGAP33, ARHGEF7, ARMC6, ARPC2, BAP1, BCAP31, BHLHE41, BIRC6, BLVRB,
BRAP, BRAT1, BRD2, BTAF1, C18ORF21, C19orf47, CA5A, CCDC137, CCER2, CCND3, CCNP, CDK6, CERS2, CKS2, CLC, COQ8B, CRYGD, CSH2, CTNNA1, CUL2, CUL7, CXCL1, CXXC1, CYB5B, CYP2A13,
DAXX, DDA1, DICER1, DLL3, DNAI7, DOCK5, DPPA3, DPY19L2, DPY30, DRAP1, DROSHA, DUXA, DYRK1B, ECH1, EDC4, EFR3A, EGLN2, EHMT2, EID2, EID2B, EIF3L, EIF4ENIF1, EIF5B, EPOP, EXOC8,
FADD, FAF2, FAM187B, FAM50A, FAR2, FBXO27, FBXO42, FCGR1A, FERMT2, FFAR1, FFAR2, FIS1, FOSL1, FUBP1, FXYD1, FXYD3, FXYD7, GAPDHS, GGT1, GJA3, GMFG, GMNN, GOLGA8N, GOLGA8R, HEATR3,
HIPK4, HNRNPA1, HNRNPA1L2, HUS1, ICE2, IDH3A, IFNL1, IFNL3, IGLON5, IMPDH2, INTS10, INTS13, INTS14, INTS15, INTS4, IPO5, IRF2BP2, ITGB5, ITPKC, IZUMO2, JUN, KCNC3, KIF18B, KMT2B, KPNA2,
KRAS, KRT8, KRTAP10-9, KRTAP21-1, LCE1F, LCE2C, LGALS13, LGALS14, LGALS16, LIN37, LLPH, LOC118142757, LRFN1, LRFN3, LRRC37A2, LRRC37A3, LSM12, LST1, MAG, MANF, MAP1LC3B, MAP3K10, MARK2, MATR3, MDM2,
MED10, MED19, MED24, MED25, MIA, MSL1, MT1G, MT2A, MYH14, MZT2A, NAA35, NCCRP1, NCKAP1, NCOA4, NFKBIB, NFRKB, NIPBL, NME2, NPM1, NSMCE1, NSMCE2, NSMCE4A, NUMBL, NUP188, NUP35,
NUTM2A, OR4K1, OR4X1, OR8A1, ORC3, OST4, OTUD5, PAK4, PEX6, PIK3R4, PKN2, PLEKHG2, POLR1G, POM121, PRODH2, PRRC2A, PRX, PSMG1, PTDSS1, PTK2, RAB10, RAB18, RAB4B, RAB5C, RANBP1,
RASSF8, RBM10, RBM4B, REDIC1, RELA, RGP1, RGPD4, RINL, RNASEK, RPL13A, RPL15, RPL21, RPL23A, RPL35A, RPL36A, RPL6, RPL7L1, RPS10, RPS2, RPSA, RRN3, RSAD1, RSPH9, RWDD4, SAMD4B,
SCAF1, SCG5, SDHAF1, SELENOV, SEPHS2, SEPSECS, SERTAD3, SHKBP1, SHOC2, SINHCAF, SIRT2, SLC25A42, SLC39A10, SLF2, SMARCA4, SMG1, SMPD4, SNRPA, SNRPD3, SOWAHC, SPAG5, SPATA31A7, SPRR1B, SPTBN4, SREBF1,
STAG2, STRIP1, SUMO2, SVBP, SYCN, TAF13, TAF5L, TAF6L, TIMM50, TIPARP, TJAP1, TKT, TLN1, TMEM147, TNPO1, TP53BP2, TPRKB, TRIM61, TRIR, TSGA10IP, TTC9B, TUT7, U2AF1L4, UBA5, UBA6,
UBC, UBE2H, UBE2V1, UBIAD1, UBR5, UFM1, UPK1A, USP18, VCL, VPS16, VPS4A, WAPL, WDR26, WDR36, WDR48, WDR70, WDR73, WWTR1, YEATS2, YIPF3, YPEL1, YWHAZ, ZBTB12, ZFC3H1, ZFP36,
ZFP36L1, ZNF181, ZNF236, ZNF273, ZNF546, ZNF658, ZNF730, ZNF792, ZNF98
